Organism: Xenopus laevis
Source: Gene Ontology annotations
Aspect: molecular function
Evidence codes: IEA electronic annotation; ISS sequence or structural similarity

Genes annotated directly: enables, IEA (1426):
aacs.L, aacs.S, aak1.L, aak1.S, aars2.L, aarsd1.L, abca1.S, abca12.S, abca2.L, abca3.L, abca3.S, abca4.L, abca5.L, abca5.S, abca8.L, abcb1.L, abcb11.2.S, abcb6.L, abcb7.L, abcb8.L, abcb9.L, abcc1.L, abcc10.L, abcc13.L, abcc2.L,
abcc3.L, abcc4.L, abcc5.L, abcc6.L, abcd1.L, abcd1.S, abcd2.L, abcd2.S, abcd3.S, abce1.L, abce1.S, abcf1.L, abcf2.L, abcf3.L, abcf3.S, abcg1.L, abcg2.L, abcg2.S, abl1.S, abl2.L, abl2.S, acaca.S, acly.L, acly.S, acss1.L,
acss1.S, acss2.2.L, acvr1.L, acvr1.S, acvr1b.L, acvr1b.S, acvr2a.L, acvr2a.S, acvr2b.L, acvr2b.S, acvrl1.L, adck1.L, adcy1.L, adcy3.L, adcy4.L, adcy5.S, adcy6.L, adcy6.S, adcy7.L, adcy8.L, adcy8.S, adk.S, afg1l.L, afg2a.L, afg2b.L,
afg3l1.S, afg3l2.L, ak1.L, ak1.S, ak2.L, ak2.S, ak3.L, ak3.S, ak4.L, ak4.S, ak5.S, ak6.L, ak6.S, ak7.S, ak8.L, akt1.L, akt1.S, akt2.L, akt2.S, aldh18a1.L, alpk1.L, alpk2.L, alpk2.S, alpk3.S, ankk1.L,
apaf1.L, araf.L, araf.S, ascc3.L, ass1.L, atad1.L, atad1.S, atad2b.L, atad3a.L, atad3a.S, atad5.L, atad5.S, atp10a.L, atp10b.L, atp11a.L, atp11a.S, atp11b.L, atp11c.L, atp11c.S, atp12a.L, atp12a.S, atp13a1.L, atp13a2.L, atp13a4.L, atp13a4.S,
atp13a5l.2.L, atp13a5l.3.L, atp13al.L, atp13al.S, atp1a1.L, atp1a1.S, atp1a2.L, atp1a2.S, atp1a3.L, atp1a3.S, atp2a1.S, atp2a2.S, atp2a3.L, atp2a3.S, atp2b1.S, atp2b2.L, atp2b2.S, atp2b3.S, atp2b4.S, atp2c1.L, atp2c1.S, atp2c2.L, atp2c2.S, atp4a.S, atp5f1a.L,
atp5f1a.S, atp5f1b.L, atp5f1b.S, atp6v1a.L, atp6v1a.S, atp6v1al.L, atp6v1b1.L, atp6v1b2.L, atp6v1b2.S, atp7a.L, atp7b.L, atp8a1.L, atp8a1.S, atp8b1.S, atp8b3.L, atp8b4.L, atp8b4.S, atp9b.L, atrx.L, aurka.L, aurka.S, aurkb.L, aurkb.S, axl.L, axl.S,
bbs10.L, bbs12.L, bckdk.L, bckdk.S, bcs1l.L, blm.L, bmpr1a.L, bmpr1a.S, bmpr1b.L, bmpr1b.S, bmpr2.L, bmpr2.S, braf.L, braf.S, brip1.L, brsk2.L, brsk2.S, bsk146.L, bsk146.S, btaf1.L, btk.L, bub1.L, bub1b.L, cad.L, camk1.L,
camk1.S, camk1d.S, camk1g.L, camk2b.L, camk2b.S, camk2d.L, camk2d.S, camk2g.L, camk2g.S, camk4.L, camk4.S, camkk1.S, camkk2.L, camkk2.S, camkv.L, carns1.L, cars1.S, cars2.L, cask.L, cask.S, cct2.L, cct2.S, cct3.S, cct4.L, cct4.S,
cct5.S, cct6a.L, cct6a.S, cct7.L, cct7.S, cct8.L, cct8.S, cdc34.L, cdc34.S, cdc42bpa.L, cdc42bpa.S, cdc42bpb.L, cdc7.L, cdk1.L, cdk1.S, cdk10.L, cdk11b.S, cdk12.L, cdk12.S, cdk13.L, cdk14.L, cdk14.S, cdk15.L, cdk16.L, cdk16.S,
cdk17.L, cdk17.S, cdk18.L, cdk18.S, cdk19.L, cdk19.S, cdk2.L, cdk2.S, cdk20.S, cdk4.S, cdk5.L, cdk6.L, cdk6.S, cdk7.L, cdk8.L, cdk8.S, cdk9.L, cdk9.S, cdkl1.L, cdkl1.S, cdkl2.L, cdkl5.L, cdkl5.S, cenpe.L, cftr.L,
cftr.S, chd1.L, chd1.S, chd2.L, chd3.L, chd4.L, chd4.S, chd6.L, chd6.S, chd7.S, chd8.L, chd8.S, chd9.L, chek1.L, chek1.S, chek2.L, chtf18.L, chuk.S, cilk1.L, cit.L, ckb.L, ckm.L, ckm.S, ckmt1b.L, ckmt1b.S,
clk1.L, clk2.L, clk2.S, clk3.L, clk3.S, clp1.L, clpx.L, clpx.S, cmpk1.L, cmpk1.S, cmpk2.L, cmpk2.S, coasy.L, cps1.L, csk.L, csk.S, csnk1a1.L, csnk1a1.S, csnk1d.L, csnk1d.S, csnk1e.L, csnk1e.S, csnk1g1.L, csnk1g1.S, csnk1g2.L,
csnk1g3.L, csnk1g3.S, csnk2a1.L, csnk2a1.S, csnk2a2.L, csnk2a2.S, dalrd3.L, dapk1.L, dapk1.S, dapk2.L, dapk3.L, dapk3.S, dars1.L, dars1.S, dars2.L, dcakd.L, dcakd.S, dck.1l.L, dck.2.L, dck.L, dck.S, dclk1.L, dclk1.S, dclk2.L, dclk2.S,
dclk3.L, ddr1.L, ddr1.S, ddr2.L, ddr2.S, ddr2l.S, ddx1.L, ddx10.S, ddx11.L, ddx17.L, ddx18.L, ddx18.S, ddx19b.L, ddx19b.S, ddx20.L, ddx21.L, ddx21.S, ddx23.L, ddx23.S, ddx24.L, ddx25.L, ddx27.L, ddx28.L, ddx31.L, ddx39a.L,
ddx39a.S, ddx39b.L, ddx3x.L, ddx3x.S, ddx4.L, ddx4.S, ddx41.L, ddx42.L, ddx42.S, ddx43.L, ddx46.L, ddx47.L, ddx49.L, ddx49.S, ddx5.L, ddx5.S, ddx51.L, ddx52.L, ddx52.S, ddx54.L, ddx54.S, ddx55.S, ddx56.L, ddx56.S, ddx59.L,
ddx6.L, ddx6.S, dguok.L, dhx15.S, dhx16.S, dhx29.L, dhx30.S, dhx33.L, dhx34.L, dhx36.L, dhx36.S, dhx38.L, dhx38.S, dhx40.S, dhx57.L, dhx58.L, dhx58.S, dhx9.L, dhx9.S, dicer1.L, dicer1.S, dmc1.L, dmpk.L, dmpk.S, dnah1.L,
dnah11.L, dnah12.L, dnah14.L, dnah3.S, dnah5.L, dnah6.S, dnah9.S, dnaja1.L, dnaja1.S, dnaja2.L, dnaja2.S, dnaja3.L, dnaja3.S, dnaja4.2.S, dnaja4.L, drc11.L, dstyk.S, dtymk.S, dync1h1.L, dyrk1a.2.L, dyrk1a.L, dyrk1a.S, dyrk2.L, dyrk2.S, dyrk3.L,
dyrk3.S, ears2.L, ears2.S, eef2k.L, egfr.L, egfr.S, eif2ak1.L, eif2ak2.L, eif2ak3.S, eif2ak4.L, eif4a1.L, eif4a1.S, eif4a2.L, ep400.L, epha10.L, epha2.L, epha2.S, epha3.L, epha3.S, epha4.L, epha4.S, epha7.L, epha7.S, ephb1.L, ephb1.S,
ephb3.L, ephb3.S, ephb4.L, ephb4.S, eprs1.L, eprs1.S, erbb2.L, erbb2.S, erbb3.L, erbb3.S, erbb4.L, erbb4.S, ercc2.L, ercc3.L, ercc6.L, ercc6l.L, ercc6l2.L, ern1.L, ern1.S, ern2.L, ern2.S, fam110d.L, fancm.L, fars2.L, farsa.L,
farsa.S, farsb.L, fcsk.L, fer.S, fes.L, fes.S, fgfr1.L, fgfr2.L, fgfr2.S, fgfr3.L, fgfr3.S, fgfr4.L, fgfr4.S, fgr.L, fgr.S, fign.L, fign.S, fignl1.L, fignl2.S, flad1.L, flt1.L, flt1.S, flt4.L, flt4.S, fpgs.S,
frk.L, frk.S, fyn.L, fyn.S, gak.S, galk1.L, galk2.L, gars1.L, gars1.S, gart.L, gclc.L, gclc.S, get3.L, get3.S, gmps.L, gmps.S, gphn.L, grk1.L, grk1.S, grk4.L, grk4.S, grk5.S, grk5l.L, grk5l.S, grk6.L,
grk6.S, grk7.L, grk7.S, gsk3a.L, gsk3a.S, gsk3b.L, gsk3b.S, gucy2c.L, gucy2d.S, hars1.L, hars2.L, hck.L, hells.L, helz.L, hipk1.L, hipk1.S, hipk2.L, hipk3.L, hipk3.S, hk1.L, hk3.L, hk3.S, hkdc1.L, hkdc1.S, hltf.L,
homer2.L, homer2.S, hsp70.L, hsp90aa1.L, hsp90ab1.S, hsp90b1.L, hsp90b1.S, hspa13.L, hspa14.L, hspa14.S, hspa1a.L, hspa1a.S, hspa1l.S, hspa2.L, hspa4.L, hspa4.S, hspa5.L, hspa5.S, hspa8.L, hspa9.L, hspa9.S, hspd1.L, hspd1.S, hspe1.L, hspe1.S,
hsph1.L, hsph1.S, hunk.L, hunk.S, hyou1.L, hyou1.S, iars1.L, iars1.S, iars2.L, ifih1.L, igf1r.L, igf1r.S, ighmbp2.L, ikbkb.L, ikbke.L, ikbke.S, ikbkg.L, ilk.S, ino80.L, insr.L, insrr.L, insrr.S, ippk.L, ippk.S, irak1.S,
irak2.L, irak4.L, itpk1.L, jak1.L, jak1.S, jak2.L, kars1.L, kars1.S, katna1.S, katnal1.L, katnal1.S, katnal2.L, kdr.L, kdr.S, kdrl.L, kif11.L, kif11.S, kif13a.S, kif13b.L, kif13b.S, kif14.L, kif14l.L, kif16b.L, kif17.L, kif18a.L,
kif18b.L, kif18b.S, kif19.S, kif1a.L, kif1a.S, kif1b.L, kif1c.S, kif20a.L, kif20a.S, kif20b.S, kif22.L, kif22.S, kif23.L, kif23.S, kif24.L, kif26a.L, kif26a.S, kif26b.S, kif2a.L, kif2a.S, kif2c.L, kif2c.S, kif3a.L, kif3a.S, kif3b.L,
kif3b.S, kif3c.L, kif3c.S, kif4a.S, kif5a.L, kif5a.S, kif5b.L, kif5b.S, kif5c.L, kif5c.S, kif7.L, kif9.S, kifc1.L, kifc3.L, kifc3.S, kit.L, kit.S, ksr1.L, ksr2.L, lars1.L, lars2.L, lats1.S, lats2.L, lats2.S, lck.L,
lck.S, lig1.L, lig3.L, lig4.L, limk1.L, limk1.S, limk2.L, lmtk2.L, lmtk2.S, LOC108705066, lonp1.L, lonp2.L, lrrk1.L, lrrk2.L, lyn.L, lyn.S, mak.L, map2k1.L, map2k1.S, map2k4.L, map2k5.L, map2k6.L, map2k7.L, map2k7.S, map3k1.L,
map3k1.S, map3k10.L, map3k12.L, map3k12.S, map3k13.L, map3k13.S, map3k14.L, map3k14.S, map3k15.L, map3k19.L, map3k2.L, map3k20.L, map3k20.S, map3k22.L, map3k22.S, map3k7.L, map3k7.S, map3k8.L, map3k8.S, map3k9.L, map3k9.S, map4k3.L, map4k4.L, map4k4.S, map4k5.L,
map4k5.S, mapk1.L, mapk1.S, mapk10.L, mapk11.L, mapk11.S, mapk12.L, mapk12.L (provisional), mapk12.S, mapk14.S, mapk15.L, mapk4.L, mapk4.S, mapk6.S, mapk7.L, mapk8.L, mapkapk2.L, mapkapk2.S, mapkapk3.L, mapkapk3.S, mapkapk5.L, mapkapk5.S, mark1.L, mark1.S, mark2.L,
mark2.S, mark3.L, mark3.S, mark4.L, mark4.S, mars1.L, mars1.S, mars2.L, mast1.L, mast2.S, mast3.L, mast3.S, mast4.S, mastl.L, mastl.S, mat1a.L, mat1a.S, mat2a.L, mat2a.S, mccc1.S, mcm2.L, mcm2.S, mcm3.L, mcm4.L, mcm4.S,
mcm5.L, mcm5.S, mcm6.2.L, mcm6.L, mcm6.S, mcm7.L, mcm7.S, mcm8.L, mcm9.L, melk.L, mertk.L, met.L, mink1.L, mink1.S, mkks.L, mknk1.S, mknk2.L, mknk2.S, mlh1.S, mlh3.L, mlkl.L, mmab.L, mok.L, mos.L, msh2.L,
msh3.L, msh5.L, msh6.L, mst1r.L, mst1r.S, mthfd1.L, mthfd1l.L, mtrex.L, mtrex.S, musk.S, mvd.L, mvk.L, myh1.L, myh10.S, myh11.L, myh11.S, myh13.S, myh15.L, myh3.S, myh6.L, myh6.S, myh9.L, myh9.S, mylk.L, mylk4.L,
myo10.2.S, myo10.L, myo10.S, myo18a.L, myo19.S, myo1a.L, myo1a.S, myo1c.L, myo1c.S, myo1d.L, myo1d.S, myo1e.2.L, myo1e.L, myo1e.S, myo1f.L, myo1f.S, myo3a.L, myo5a.S, myo5b.L, myo5c.L, myo6.L, myo6.S, myo7a.L, myo9a.S, myo9b.S,
nadk2.S, nadsyn1.L, nars1.L, nars1.S, nars2.S, nat10.L, nav2.L, nav2.S, nav3.L, nav3.S, nek1.L, nek1.S, nek10.L, nek11.L, nek3.S, nek4.S, nek5.L, nek6.L, nek6.S, nek7.S, nek8.S, nek9.L, nim1k.L, nim1k.S, nlk.L,
nlk.S, nme7.L, nme7.S, npr1.L, npr1.S, npr2.L, nrbp1.L, nrbp1.S, nsf.L, nsf.S, ntrk1.L, ntrk2.L, ntrk2.S, ntrk3.L, nuak1.L, nuak1.S, nuak2.L, nuak2.S, nubp1.L, nubp1.S, nubp2.L, nubpl.L, ola1.L, ola1.S, orc1.L,
oxsr1.L, oxsr1.S, p2rx1.L, p2rx2.L, p2rx4.L, p2rx5.L, p2rx5.S, p2rx7.L, pak1.S, pak2.L, pak2.S, pak3.L, pak3.S, pak4.L, pak4.S, pak5.L, pak5.S, pak6.L, pan3.L, pan3.S, pank1.L, pank1.S, pank3.S, pank4.S, papola.L,
papola.S, papss1.L, papss1.S, papss2.S, pars2.L, pbk.L, pc.L, pcca.L, pdgfra.L, pdgfra.S, pdgfrb.S, pdik1l.L, pdik1l.S, pdk1.L, pdk1.S, pdk3.L, pdk3.S, pdk4.L, pdk4.S, pdpk1.L, pdpk1.S, peak1.L, peak1.S, pex1.L, pex6.S,
pfkfb1.S, pfkfb2.L, pfkfb3.L, pfkfb3.S, pfkfb4.L, pfkfb4.S, pfkm.L, pfkm.S, pfkp.L, pfkp.S, phkg1.L, phkg1.S, phkg2.L, pi4k2b.S, pif1.L, pik3c3.L, pik3r4.L, pik3r4.S, pikfyve.L, pim1.L, pim1.S, pim3.L, pim3.S, pip4k2a.L, pip4k2a.S,
pip4k2b.L, pip4k2b.S, pip4k2c.L, pip5k1a.S, pip5k1b.L, pip5k1c.S, pip5kl1.S, pkdcc.2.L, pkdcc.2.S, pkdcc.L, pkdcc.S, pkmyt1.L, pkmyt1.S, pkn1.L, pkn2.L, pkn2.S, pkn3.L, pkn3.S, pkr2.L, plk1.L, plk1.S, plk2.L, plk2.S, plk3.L, plk3.S,
plk4.L, plk4.S, pms1.S, pms2.L, pnck.L, polq.L, pomk.L, prag1.L, prkaa1.L, prkaa2.L, prkaa2.S, prkaca.L, prkaca.S, prkacb.L, prkacb.S, prkca.L, prkca.S, prkcb.L, prkcb.S, prkcd.L, prkcd.S, prkcg.L, prkcg.S, prkch.L, prkci.L,
prkci.S, prkcz.L, prkcz.S, prkd1.L, prkd1.S, prkd3.L, prkg1.L, prkg1.S, prkg2.L, prkx.L, prp4k.L, prp4k.S, pskh1.S, pskh2.S, psmc1.L, psmc1.S, psmc2.L, psmc2.S, psmc3.S, psmc4.L, psmc5.L, psmc5.S, psmc6.L, psmc6.S, ptk2.L,
ptk2.S, ptk2b.L, ptk2b.S, ptk7.L, ptk7.S, pxk.S, qars1.L, rad51.L, rad51.S, rad51c.L, rad51d.L, rad54b.L, rad54l.S, rad54l2.L, rad54l2.S, raf1.S, rars1.S, rars2.S, rbks.L, recql.L, recql4.L, recql5.L, ret.S, rfc1.L, rfc2.L,
rfc4.L, rfc5.L, rfc5.S, rigi.L, rimklb.L, rimklb.S, riok1.L, riok1.S, riok2.L, riok2.S, riok3.L, riok3.S, ripk1.L, ripk1.S, ripk2.L, ripk2.S, ripk3.L, ripk3l.2.L, ripk4.L, ripk4.S, rngtt.S, rock1.L, rock1.S, rock2.L, rock2.S,
ror1.L, ror1.S, ror2.L, ror2.S, rps6ka1.L, rps6ka2.S, rps6ka3.L, rps6ka4.L, rps6ka5.L, rps6ka6.S, rps6kb1.L, rps6kb1.S, rps6kc1.L, rps6kc1.S, rps6kl1.L, rrm1.L, rtel1.L, runx1.L, runx1.S, runx2.L, runx3.L, runx3.S, ruvbl1.L, ruvbl1.S, ruvbl2.L,
ruvbl2.S, ryk.L, ryk.S, sars1.L, sars1.S, sars2.L, sat2.L, sbk1.L, sbk1.S, sbk1l.L, sbk1l.S, sbk1l2.L, sbk1l2.S, sbk2.L, sbk2.S, sbk3.L, sbk3.S, scyl1.L, scyl2.L, scyl3.L, scyl3.S, sephs1.L, sephs1.S, sgk1.L, sgk1.S,
sgk2.L, sgk3.L, sgk3.S, shprh.S, sik1.S, sik2.L, sik2.S, sik3.L, sik3.S, slc22a5.L, smarca2.L, smarca2.S, smarca4.L, smarca4.S, smarca5.L, smarca5.S, smarcad1.S, smarcal1.L, smc1a.L, smc1a.S, smc1b.L, smc2.L, smc3.L, smc3.S, smc4.L,
smc6.L, smchd1.L, snrk.L, snrk.S, snrnp200.S, spast.L, spast.S, spg7.L, spo11.S, src.L, src.S, srcap.L, srcap.S, srms.S, srpk1.S, srpk2l.L, srpk3.S, stard9.L, stk10.L, stk10.S, stk11.L, stk11.S, stk16.L, stk17a.L, stk17a.S,
stk24.L, stk24.S, stk25.S, stk26.L, stk26.S, stk3.S, stk31.L, stk31.S, stk32a.L, stk32a.S, stk32b.L, stk32c.S, stk33.L, stk33.S, stk35.L, stk35l.S, stk36.L, stk38.S, stk38l.L, stk38l.S, stk4.L, stk4.S, stk40.L, stk40.S, stkld1.L,
strada.L, strada.S, stradb.L, styk1.L, styk1.S, sucla2.L, sucla2.S, suclg2.L, supv3l1.S, syk.L, syk.S, syn1.S, syn2.L, syn2.S, syn3.L, taok1.L, taok1.S, taok2.L, taok2.S, taok3.L, taok3.S, tap1.L, tap2.L, tars1.L, tbck.L,
tbk1.L, tcp1.L, tcp1.S, tdrd9.L, tec.L, tec.S, tek.L, tek.S, tesk1.L, tesk1.S, tesk2.L, tesk2.S, tgfbr1.S, tgfbr2.L, tgfbr2.S, tgfbr2l.L, tie1.L, tk1.L, tkfc.S, tlk1.L, tlk1.S, tlk2.L, tlk2.S, tnik.L, tnik.S,
tnk2.L, tnk2.S, tnk2l.L, tnk2l.S, top2a.L, top2b.L, top2b.S, tor1a.L, tor1a.S, tor1b.L, tor2a.L, tor3a.L, tor4a.L, tor4a.S, tp53rk.S, tpk1.L, trank1.L, trap1.L, trap1.S, trib1.L, trib1.S, trib2.L, trib2.S, trip13.L, trit1.L,
trpm6.L, trpm7.S, ttbk1.L, ttbk1.S, ttbk2.L, ttbk2.S, ttf2.S, ttk.S, ttll1.L, twnk.L, tyk2.L, tyro3.L, uba2.L, uba2.S, uba3.L, uba3.S, ube2a.L, ube2a.S, ube2b.L, ube2b.S, ube2c.S, ube2d1.L, ube2d3.L, ube2d4.L, ube2e1.L,
ube2e2.L, ube2e2.S, ube2e3.L, ube2e3.S, ube2f.L, ube2g1.L, ube2g1.S, ube2g2.L, ube2h.L, ube2h.S, ube2i.S, ube2k.L, ube2k.S, ube2l3.L, ube2m.S, ube2n.L, ube2n.S, ube2r2.L, ube2r2.S, ube2s.L, ube2s.S, ube2u.L, uck1.S, uck2.L, uck2.S,
uckl1.L, uckl1b.S, ulk1.L, ulk1.S, ulk2.L, ulk3.L, ulk4.L, upf1.L, upf1.S, vars1.S, vars2.L, vcp.S, vhl.S, vps4a.L, vps4b.L, vps4b.S, vrk1.L, vrk1.S, vrk2.L, vrk3.L, vwa8.L, wars1.L, wars1.S, wars2.L, wars2.S,
wee1.L, wee1.S, wee2.L, wee2.S, wnk3.S, wnk4.L, wnk4.S, wrn.L, wrnip1.L, XB5772073.S, XB5896631.L, XB5900382.L, XB5953084.L, XB5961849.L, xrcc3.L, xrcc5.L, yars1.L, yars1.S, yes1.L, yme1l1.L, yme1l1.S, ythdc2.L, zap70.L, zap70.S, zmcm3.L,
zranb3.L

Genes annotated directly: enables, ISS (5):
- pi4k2a.L (phosphatidylinositol 4-kinase type 2 alpha L homeolog)
- cdc123.S (cell division cycle 123 S homeolog)
- ppip5k2.L (diphosphoinositol pentakisphosphate kinase 2 L homeolog)
- nt5c2.L (5'-nucleotidase, cytosolic II L homeolog)
- prps2.L (phosphoribosyl pyrophosphate synthetase 2 L homeolog)

Genes annotated directly: enables, IEA; ISS (4):
gss.L, blm.S, nlk.2.S, gck.L

GO term: ATP binding
Binding to ATP, adenosine 5'-triphosphate, a universally important coenzyme and enzyme regulator.
Identifier: GO:0005524
Synonyms: Mg-ATP binding; MgATP binding
Parent terms: is a adenyl ribonucleotide binding; is a purine ribonucleoside triphosphate binding; is a anion binding
